# ZNF532 (zinc finger protein 532)

Organism: Homo sapiens
Source: ChEA3 tissue library, innate immunity
Content: genes co-expressed with the factor in samples of this tissue

Co-expressed genes (300):
DZIP1 ROBO1 ABI2 MAGI1 ZNF536 RAB6B ZNF711 DLG5 SOX9 ADGRL2 FNBP1L SYT11 PAX3 PNMA2 MAP6 MN1 ANK2 CTNND2 RBFOX2 SEMA6A CACHD1 VANGL2 ZIC1 PCDHGB6 KIAA1549
NCKAP1 KIAA1549L MYH10 DACH1 NOVA2 MID1 DPP10 MEX3A ADGRB3 AGAP1 SLAIN1 JAM2 SDK1 AUTS2 DCLK2 PTPRD KIF5A WNT3 SEPTIN3 SCRN1 PCDHB2 ZIC3 ST8SIA1 ST8SIA2 TOX3
STOX2 GLI3 EFNB2 CLIP3 POU3F3 KIF5C KIF1A BSN SV2A LRRC4C WASF3 RP3-403A15.5 PTPRF DDAH1 NMNAT2 FAM171B WNK3 ARHGAP21 POU3F2 SPTBN1 SCN3B MAPK10 PEG3 ZIC4 PDZRN3
SNAP91 TRIM2 SGCB GRIA3 NOVA1 EPB41L4B TMEM178B SLC35F1 MAP2 TTC3 FZD3 ELMOD1 MAGI3 KIF3C MEGF10 DPYSL5 CELSR2 ARK2C GRIA4 FGF11 NCAM2 RUFY3 SCN3A LRP4 PCDH7
TJP1 IGDCC4 ASXL3 SALL2 NRCAM NEO1 TMEM200C CXADR MORN4 GRIA1 KAZN ZNF521 TENM3 KIF3A MYEF2 PNMA8A GPRASP2 PCDH10 ADCY1 DCX NBEA BCL9 FAT3 DCLK1 CDH2
SYT13 FRRS1L LMX1B ZNF608 CASK MBOAT2 NYAP1 SCHIP1 LRCH2 SRGAP3 FAM171A1 GOLGA2P10 CRMP1 SOX11 CRB2 TCAF1 POU3F4 UBE2QL1 RCN2 PFN2 NAP1L3 CNN3 NOL4 DLG3 ZFHX4
PLXNA2 IRS1 FMN2 ATCAY TFAP2B SMARCA1 ARHGEF25 PGAP4 ABAT FIGN TMEM132C ZNF423 GPM6B PCDH17 PPFIA2 RCOR2 PGAP1 ZFYVE9 ADGRL3 MCC TMEM47 NOS1AP MPDZ SORBS1 KCNQ2
AFDN EFNB3 YES1 CASTOR3P PTPN21 PTPRZ1 DLG2 CACNA2D1 PAM CSRNP3 KIF21A USP22 PAK3 IRX2 LRATD1 PIP4K2B CHL1 MCF2L CRISPLD1 SERTAD4 IL17RD RFX4 TUBB2B PARD3B TENM2
NLGN4X ROBO2 PCDHA6 PARD3 GPRASP1 SOBP ENAH RFX3 WNK2 DAB2IP MAP9 GPC2 DPYSL3 ELAVL2 NFASC DPYSL4 AP2B1 CADPS MSL1 ADGRB2 CBX1 PRICKLE2 GPM6A ANKRD50 SOX2
C14orf132 ARHGAP35 AKAP6 DAB1 FEZ1 TP53BP1 KIAA0408 ARL10 TMEFF1 RUNX1T1 PPP1R9A LRP6 CPLX2 EBF2 CADM3 SNCAIP FLRT3 PRR36 PCDHGB7 DBN1 KLHDC8A MAP1B FIBIN COL4A5 CASD1
LRRTM2 RP11-382A20.3 UNC5D FHOD3 NINL NRG3 SGCE CLVS2 TRIM9 RND2 CNTN1 ERBB4 CADM2 L1CAM NKAIN1 NREP GRIK5 NUDT3 DENND2A TAGLN3 AKT3 GPR161 NDRG4 CNTN4 MMP16
NPAS3 RAB3C BICD1 GNAO1 MARK1 PCDHB10 LRRN3 FSTL5 ARFGEF3 YAP1 TMTC4 JPH4 SOX4 SOX1 PYGO1 RGMB MAST1 MPP2 LRRC7 CD24 NFIA NR2F2 RCN1 PCDHB5 PSD2
